# response to calcium ion

Organism: Homo sapiens
Source: Harmonizome dataset GO Biological Process Annotations 2015
Set type: biological process

Any process that results in a change in state or activity of a cell or an organism (in terms of movement, secretion, enzyme production, gene expression, etc.) as a result of a calcium ion stimulus. (Gene Ontology, GO_0051592)

Genes (98):
AANAT, ACER1, ADAM9, AKR1C3, ALG2, ALOX15, ALOX5AP, ANXA11, ANXA7, APOBEC1, AQP2, AQP3, BAD, BRAF, CACYBP, CAMK2D, CAPN3, CARF, CASQ2, CASR, CAV1, CCND1, CHP2, CLIC4, CRHBP,
CRP, D2HGDH, DMTN, DPEP1, DUSP1, ECT2, EDN1, EGFR, ENTPD6, FGA, FGB, FGG, FOS, FOSB, GDI1, GIPR, GPLD1, GRIN1, HOMER1, HTT, IL6, IQGAP1, ITPR3, JUN, JUNB,
JUND, KCNIP2, KCNMA1, KCNMB1, KCNMB2, KCNMB3, KCNMB4, KRT10, LCE1D, MEF2A, MEF2C, MNAT1, NEDD4, NEUROD2, NFATC3, P2RX7, PDCD6, PEF1, PPIF, PPP3CA, PTGES, PTK2B, RASA4, RASGRP2, RYR2,
RYR3, S100A16, SCN5A, SDC1, SEC31A, SLC25A12, SLC25A13, SLC25A23, SLC25A24, SLC6A1, SPARC, STIM1, SYT1, SYT3, THBS1, TNNT2, TPH2, TRPC1, TRPC3, TSHB, TTN, TXNIP, WNT5A

Link: http://amigo.geneontology.org/amigo/term/GO:0051592
